Phenotype: Abnormal circulating icosanoid concentration
Species: Homo sapiens
Database: Human Phenotype Ontology gene annotations
Description: Any deviation from the normal concentration of icosanoid in the blood circulation.
Identifier: HP:0030361
Synonyms: Abnormal icosanoid level; Abnormality of icosanoid metabolism
Parent terms: is a Abnormal circulating unsaturated fatty acid concentration
Child terms with annotated genes: Abnormal circulating prostaglandin concentration (2); Abnormal circulating thromboxane concentration (2); Reduced circulating leukotriene C4 concentration (1)

Genes with this phenotype in their diseases (1):
- PLA2G4A (phospholipase A2 group IVA): cytosolic phospholipase-A2 alpha deficiency associated bleeding disorder (OMIM:618372)

Further genes annotated to more specific terms (4):
TBXAS1, KCNJ1, LTC4S, SLC12A1
